Organism: Danio rerio
Source: FishEnrichr library Phenotype GeneRIF
Set type: genes linked to the term through PubMed papers that mention both

Genes (9):
asb11 ddx27 isl1a lbx2 mir145 nkx2-5 nkx2.7 pax7a pax7b

Gene list: myoblast proliferation
